Organism: Homo sapiens
Source: Harmonizome dataset DISEASES Text-mining Gene-Disease Association Evidence Scores
Set type: disease
Association: gene-disease associations from automated text-mining of biomedical literature
Measurement: association by text-mining

Genes (65):
PSTPIP1, CD79A, TNFRSF1B, TLNRD1, MEFV, NLRP3, CARD14, IL1RN, PTPN18, PRTN3, SERPINB13, TNF, MVK, MESD, PTPN12, USP15, TRAF3IP2, SNRNP40, PSMB8, CXCL8, IFT122, FMN2, TRIP10, LPIN2, CARD8,
MMP26, SOCS5, MPO, CD207, CREG1, NLRC4, PTPRD, CABIN1, LCA10, PTPN6, MRAP, BMP2K, AIM2, IL1B, AZU1, PRDM1, BBOX1, CSF2, CD163, PTPN11, FES, CSF3, KRT16, F13A1, SLC35B2,
ITGAL, CRP, CXCL16, PGM1, MTHFR, WAS, FGFR2, LAMP2, IL3, PTS, MMP10, CCNE1, TNFRSF1A, RAG1, CXCR1

Set: pyoderma gangrenosum
